Organism: Mus musculus
Source: Gene Ontology annotations
Aspect: biological process
Evidence codes: IDA direct assay; IEA electronic annotation; IEP expression pattern; IMP mutant phenotype; ISO sequence orthology; ISS sequence or structural similarity

Genes annotated directly (10):
- Atoh7 (atonal bHLH transcription factor 7): acts upstream of or within, IMP PMID:21441919; ISO | involved in, IEA
- Rpe65 (retinal pigment epithelium 65): involved in, ISO; IEA
- Prcd (photoreceptor disc component): acts upstream of or within, IMP PMID:31628458
- Smarcd3 (SWI/SNF related BAF chromatin remodeling complex subunit D3): involved in, IEP PMID:18816825; IEA
- Ndp (Norrie disease (pseudoglioma) (human)): acts upstream of or within, IDA PMID:15716406; IMP PMID:15716406
- Gpm6a (glycoprotein m6a): involved in, IDA PMID:18776950
- Rab11fip4 (RAB11 family interacting protein 4 (class II)): acts upstream of or within, IMP (occurs in retina) PMID:17089410
- Tgfb2 (transforming growth factor, beta 2): involved in, IMP PMID:9217007
- Bsg (basigin): involved in, IMP PMID:10967074; IMP PMID:11273674; IMP PMID:11853760
- Usp45 (ubiquitin specific petidase 45): involved in, ISS

Genes annotated directly: involved in, IEA (11):
Crb1 Smarca4 Actl6a Slc17a8 Fos Casp2 Bhlhe23 Bhlhe22 Atp2b4 Crb2 Psen1

Further genes annotated to more specific terms (67):
Ahi1, Alms1, Arl6, Atp8a2, Bbs10, Bbs4, Cabp4, Calb1, Casz1, Ccdc66, Cfh, Cnga3, Dio3, Dscam, Fat3, Fjx1, Foxn4, Gnat1, Gnat2, Hcn1, Hipk1, Hipk2, Ihh, Ikzf1, Irx5,
Irx6, Large1, Lhx1, Megf11, Mir124a-1, Mir124a-2, Mir182, Mir183, Mir96, Naglu, Neurod1, Neurod4, Nrl, Ntrk2, Pde6c, Prdm1, Prom1, Ptf1a, Ptn, Ptprm, Rdh13, Rho, Rom1, Rorb, Rp1,
Rs1, Samd11, Samd7, Sdk1, Sdk2, Slc1a1, Slc4a7, Sox8, Sox9, Tfap2b, Thy1, Trpm1, Tspan12, Ttc8, Vsx1, Vsx2, Zhx2

GO term: neural retina development
The progression of the neural retina over time from its initial formation to the mature structure. The neural retina is the part of the retina that contains neurons and photoreceptor cells.
Identifier: GO:0003407
Parent terms: is a animal gross anatomical part developmental process; part of retina development in camera-type eye
Child terms with annotated genes: retina layer formation (25); amacrine cell differentiation (6); retinal bipolar neuron differentiation (16); camera-type eye photoreceptor cell differentiation (41)
